Organism: Mus musculus
Source: miEAA, NPInter mature

microRNAs (2):
- mmu-miR-532-5p
- mmu-miR-877-5p

microRNA set: Gm13591
